Organism: Homo sapiens
Source: Alliance of Genome Resources disease annotations
Evidence codes: IAGP association of genotype and phenotype

Associated genes (1):
- OSMR (oncostatin M receptor): implicated, IAGP

Disease: primary localized cutaneous amyloidosis 1
A primary cutaneous amyloidosis that has material basis in heterozygous mutation in the gene encoding oncostatin M receptor-beta (OSMR) on chromosome 5p13.
Identifier: DOID:0080930
Synonyms: familial primary localized cutaneous amyloidosis-1; OSMR-RELATED CONDITION; PCA1; PLCA1; primary cutaneous amyloidosis 1
Parent terms: is a primary cutaneous amyloidosis
